# negative regulation of anaphase-promoting complex-dependent catabolic process

Organism: Candida albicans SC5314
Source: Gene Ontology annotations
Aspect: biological process
Evidence codes: IEA electronic annotation

Any process that stops, prevents or reduces the frequency, rate or extent of anaphase-promoting complex-dependent catabolic process.

Genes annotated directly (1):
- CDC28 (cyclin-dependent serine/threonine-protein kinase): acts upstream of or within, IEA

Identifier: GO:1905785
Parent terms: is a negative regulation of proteasomal ubiquitin-dependent protein catabolic process; is a regulation of anaphase-promoting complex-dependent catabolic process
Regulates: negatively regulates anaphase-promoting complex-dependent catabolic process
